Organism: Homo sapiens
Source: Rat Genome Database disease ontology annotations
Evidence codes: ISO sequence orthology

Genes annotated directly (3):
- MIR222 (microRNA 222): disease progression, ISO PMID:22078298
- PAK1 (p21 (RAC1) activated kinase 1): disease progression, ISO PMID:22078298
- SRC (SRC proto-oncogene, non-receptor tyrosine kinase): disease progression, ISO PMID:22078298

Further genes annotated to more specific terms (49):
- FKBP5 (FKBP prolyl isomerase 5)
- TPH2 (tryptophan hydroxylase 2)
- MDM2 (MDM2 proto-oncogene)
- PDIA3 (protein disulfide isomerase family A member 3)
- SYP (synaptophysin)
- BCL2 (BCL2 apoptosis regulator)
- CASP9 (caspase 9)
- ERBB2 (erb-b2 receptor tyrosine kinase 2)
- TPH1 (tryptophan hydroxylase 1)
- TNF (tumor necrosis factor)
- IL2 (interleukin 2)
- NCAM1 (neural cell adhesion molecule 1)
- CNR2 (cannabinoid receptor 2)
- SIGMAR1 (sigma receptor chaperone 1)
- CRP (C-reactive protein)
- NRG1 (neuregulin 1)
- NGF (nerve growth factor)
- DRD2 (dopamine receptor D2)
- HTR2A (5-hydroxytryptamine receptor 2A)
- ANK3 (ankyrin 3)
- ERBB4 (erb-b2 receptor tyrosine kinase 4)
- OPRD1 (opioid receptor delta 1)
- CACNA1C (calcium voltage-gated channel subunit alpha1 C)
- ACHE (acetylcholinesterase (Yt blood group))
- CNR1 (cannabinoid receptor 1)
- HSPA5 (heat shock protein family A (Hsp70) member 5)
- HDAC5 (histone deacetylase 5)
- OPRL1 (opioid related nociceptin receptor 1)
- NR3C2 (nuclear receptor subfamily 3 group C member 2)
- IL6 (interleukin 6)
- BDNF (brain derived neurotrophic factor)
- DRD1 (dopamine receptor D1)
- NR3C1 (nuclear receptor subfamily 3 group C member 1)
- GFAP (glial fibrillary acidic protein)
- FOS (Fos proto-oncogene, AP-1 transcription factor subunit)
- OPRM1 (opioid receptor mu 1)
- WFS1 (wolframin ER transmembrane glycoprotein)
- FAAH (fatty acid amide hydrolase)
- BAX (BCL2 associated X, apoptosis regulator)
- NFKBIA (NFKB inhibitor alpha)
- DLG4 (discs large MAGUK scaffold protein 4)
- OPRK1 (opioid receptor kappa 1)
- POMC (proopiomelanocortin)
- GRIA2 (glutamate ionotropic receptor AMPA type subunit 2)
- CASP12 (caspase 12 (gene/pseudogene))
- PNOC (prepronociceptin)
- GRIN2A (glutamate ionotropic receptor NMDA type subunit 2A)
- NTRK2 (neurotrophic receptor tyrosine kinase 2)
- CRHR1 (corticotropin releasing hormone receptor 1)

Disease: Trauma and Stressor Related Disorders
Disorders in which exposure to a traumatic or stressful event is explicitly a diagnostic criterion.
Identifier: DOID:9004763
Parent terms: is a disease of mental health
Child terms with annotated genes: adjustment disorder (1); acute stress disorder (25); stress-related disorder (28)
